Organism: Homo sapiens
Source: Enrichr library GeDiPNet 2023
Set type: genes associated with a disease
Resource: http://gedipnet.bicnirrh.res.in/

Genes (23):
TRPM1, RBP4, SLC24A1, PDE6B, GRM6, RPGR, RHO, GPR179, RBP3, GNAT1, CACNA2D4, NYX, GNB3, ABCA4, CACNA1F, TRAPPC9, RDH5, LRIT3, SAG, FGFR2, USH2A, CABP4, GRK1

Set: Night Blindness
